Organism: Homo sapiens
Source: DISEASES (Jensen lab), experiments channel; confidence from 1 to 5

Genes annotated directly: confidence 1, TIGA (266):
PSKH1 COASY TRPS1 RETREG3 SCN11A PIGV GOLGA7B DTHD1 PRKN ARL2 CD68 COPG2 TAOK2 RMC1 SEC16B TMEM18 LTK STX1A SEMA4D RNASEH2C ARNT BTBD10 NAGLU RAB1A MAP3K11
CYB5B WDR48 TTC21A SLC12A4 ZBTB4 RSPO3 NRN1L MCCD1 NOS3 ZFPL1 NUDT3 MRPL49 GNGT2 IFT46 PCCB PLG NAALADL1 ARID1A MLXIPL LCAT FNBP1L HCAR3 ARHGAP35 AQP2 HMGA1
PGS1 TM7SF2 SENP3 CENPT TBL2 MICB BUD23 RGS19 MC4R NIPSNAP3B TCEA2 TUBG2 BANK1 TEX15 ATG9B RNF146 HLA-DRB5 SCYL1 PDXDC1 LPA SLC18A1 PRPF6 BMP8A MSL2 NPC1
ARCN1 KNTC1 ATP6V1G2 ERICH2 AOC1 C9orf85 RASSF10 MGA RTF1 HIRIP3 EIF4A1 AGMO WRN PURG MLLT10 OR8U3 VPS51 ARFGAP2 TMBIM6 SNX13 ITPKA POLK VPS37D LEKR1 CTXND2
POLR1C KCNK7 MYT1 CERS2 ABCB8 SLC39A8 KCNH2 POC5 DENR RANBP10 BDNF TYRO3 SAC3D1 MAJIN LIPG CDCA5 TP53 EHBP1L1 DOC2A ZNHIT2 KANK4 CCDC18 CTRL THAP11 FAIM2
ATP5MG CBLC ASIC3 RPAP1 FAU HSD17B1 CATSPERH HLA-C CSRNP1 SLC5A11 TNFSF12 LTBP3 HLA-DQA1 TMEM25 ABCA1 ANKDD1B SNX15 HLA-B TNFSF13 POLR2A MPDU1 PHOSPHO1 CTSK HPCAL4 TNF
EXOC6 NR1H3 BATF2 CFAP36 CDK5 SOX18 SLC35G6 GDA ZC3H4 TNRC6A TUBG1 SNX10 NUTF2 ZNF652 HLA-DRB1 SIPA1 KLHL8 LTA DCLK2 SETDB1 COBLL1 ASPHD1 CCNL1 SLC1A4 ATP6V0A1
KLF14 NT5C1A NYAP2 SKIDA1 HCAR2 GRM4 DNAH17 DDX39B UBE4A TSGA13 ANKRD29 CSTPP1 SHBG AGPAT4 BMAL1 ALDOA MADD FXR2 C9orf57 SEZ6L2 PACSIN3 R3HCC1L NPBWR2 BPTF TSNAXIP1
RRN3 ABI3 INO80E SAE1 DGKB TTC36 LKAAEAR1 GORASP1 MLX GADD45G USP1 CPNE4 SYVN1 SMIM29 NPAS1 DOCK7 PPP2R3A GRB14 CRTAC1 FIMP1 RELA NUDCD3 TRIB1 EDC4 SAT2
DDB2 CBX3 MACF1 DNAJC30 NFAT5 RIOK3 BCDIN3D ATP1B2 CCDC62 CEP68 PPP4R3B PSMC3IP RBM6 HCAR1 TLCD3B NFKBIL1 KCTD13 ARAP2 PABPC4 PSMB10 SOX15 PCNX3 ZNRD2 AFF1 NTAN1
KMT2A HEYL PPP4C NCKAP5L SOCS3 KAT5 C20orf204 FAM89B LTB TMEM160 PNPT1 DPEP3 SLC4A2 TMEM219 MYBPC3 DR1

Genes annotated directly: confidence 2, TIGA (115):
ABCB11, ACAD10, AEBP1, ALDH1A2, ALDH2, ANGPTL4, APOA1, APOA4, APOA5, APOB, APOC1, APOC2, APOC3, APOC4, APOE, AQP9, BAZ1B, BCAM, BCL7B, BUD13, C1QTNF4, C5orf67, CAMK2B, CATSPER2, CCDC121,
CD300LG, CD320, CELF1, CETP, CFAP97D1, CKMT1A, CLPTM1, CMIP, DAGLA, DUSP3, ELL3, FADS1, FADS2, FADS3, FAM180B, FAT3, FEN1, FNDC4, FTO, FZD9, G6PC2, GALNT2, GCK, GCKR, GPN1,
HERPUD1, HNF4A, HNRNPM, HYPK, IFT172, ILRUN, INTS10, JMJD1C, KANK3, KBTBD4, KRTCAP3, LIPC, LPL, MAP3K1, MAPKAPK5, MARCHF2, MFAP1, MPP2, MPP3, MTCH2, MTNR1B, MYL7, MYRF, NDUFA7, NDUFS3,
NECTIN2, NLRC5, NOSTRIN, NRBP1, PACSIN1, PDIA3, PGBD5, POLD2, PPM1G, PPY, PSMC3, PTPMT1, R3HDML, RAB11B, RAB3IL1, RAPSN, RELB, RPGRIP1L, RPS28, SERF2, SERINC3, SERINC4, SIK3, SLC12A3, SLC39A13,
SLC4A1AP, SOST, SPATA31H1, SPC25, SPDEF, SPI1, SUPT7L, TDRD15, TMEM258, TOMM40, TTPAL, WDR76, YKT6, ZNF512, ZPR1

Term: abdominal obesity-metabolic syndrome 1
An abdominal obesity-metabolic syndrome characterized by insulin resistance and hyperinsulinemia, dyslipidemia, essential hypertension, abdominal obesity, glucose intolerance or noninsulin-dependent diabetes mellitus and an increased risk of cardiovascular events.
Identifier: DOID:14221
Synonyms: AOMS1; dysmetabolic syndrome X; metabolic syndrome X
Parent terms: is a abdominal obesity-metabolic syndrome
